# GOBP_BASE_EXCISION_REPAIR_AP_SITE_FORMATION_VIA_DEAMINATED_BASE_REMOVAL

Organism: Mus musculus
Source: MSigDB 2026.2.Mm, GO biological process

base-excision repair, AP site formation via deaminated base removal

Members (5):
- Cul4a (cullin 4A)
- Dcaf1 (DDB1 and CUL4 associated factor 1)
- Ddb1 (damage specific DNA binding protein 1)
- Rbx1 (ring-box 1)
- Ung (uracil DNA glycosylase)

Exact source: GO:0097510
